microRNA: mmu-miR-379-5p
Species: Mus musculus
Database: DIANA-TarBase v9

Targets supported by HITS-CLIP (3):
- Kat7 (K(lysine) acetyltransferase 7)
- Irf2 (interferon regulatory factor 2)
- Thoc1 (THO complex 1)
